methylglyoxal
Homo sapiens, DSigDB

Evidence: text mining of abstracts

Genes named with it (41):
- SLC7A1 (solute carrier family 7 member 1): PMID 22683338, 22221324, 25038697, 20168042, 21334317, 23085288
- ALDH1B1 (aldehyde dehydrogenase 1 family member B1): PMID 24028448, 24028448, 24885133, 21334317, 21334317, 23828599
- REXO1L1P (REXO1 like 1, pseudogene): PMID 23085288, 21347652, 21264525, 23572951, 23572976, 22535598
- ALB (albumin): PMID 23816239, 20644005, 24824951, 21126514, 21876347, 20934417
- IL6 (interleukin 6): PMID 21126514, 20808924, 24368179, 20200221, 22415304, 21517955
- VCAM1 (vascular cell adhesion molecule 1): PMID 23620061, 20110571, 20110571, 22681228, 20951562
- INS (insulin): PMID 22575041, 20085807, 22472358, 22815341, 22755300, 21767639
- NFKB2 (nuclear factor kappa B subunit 2): PMID 22653787, 23333621, 20110571, 24436324, 24436324, 20621070
- BCL2 (BCL2 apoptosis regulator): PMID 24259499, 20609361, 23841818, 22750288, 23671887, 24707974
- ABCA1 (ATP binding cassette subfamily A member 1): PMID 23841818, 24252591, 23378107, 24631568, 21310260, 23566306
- GPX1 (glutathione peroxidase 1): PMID 24402234, 22221324, 22349402, 22349402, 20944419, 23524033
- HAVCR1 (hepatitis A virus cellular receptor 1): PMID 22902706, 21651995, 24745552, 20097871, 20097871, 20481463
- POLD4 (DNA polymerase delta 4, accessory subunit): PMID 22798221, 20397192, 24615331, 22917016, 23434766
- ST3GAL4 (ST3 beta-galactoside alpha-2,3-sialyltransferase 4): PMID 20009088, 21767639, 22750288, 22201551, 19833897
- HMOX1 (heme oxygenase 1): PMID 24707974, 22953030, 22953030, 23331247, 22917016, 22917016
- MOK (MOK protein kinase): PMID 21491613, 24510749, 20962515, 20957395, 20670350, 24623503
- LIPE (lipase E, hormone sensitive type): PMID 22060242, 23841818, 23671887, 24036985, 24255104
- HSPB2 (heat shock protein family B (small) member 2): PMID 21497196, 22272318, 24918814, 24918814, 20093988, 24532130
- ISYNA1 (inositol-3-phosphate synthase 1): PMID 22518022, 24896242, 20621070, 24050620, 24144633
- TAOK1 (TAO kinase 1): PMID 19955485, 22683839, 24585461, 19833897, 22687555
- RHO (rhodopsin): PMID 22003106, 20362656, 22829938, 20368460, 20009088, 22143324
- SLC2A4 (solute carrier family 2 member 4): PMID 20002105, 22094464, 24108388, 21300844, 23717693
- CASP3 (caspase 3): PMID 21793156, 20410585, 22982407, 20609361, 20460580, 24252591
- HEBP1 (heme binding protein 1): PMID 24707974, 23731245, 23954466, 24752777, 24746615, 23331247
- LDHA (lactate dehydrogenase A): PMID 23801613, 20085807, 20460580, 23774474, 24098758, 23488475
- CYCS (cytochrome c, somatic): PMID 22098242, 22516056, 23483930, 23228929, 20844021, 24615331
- MPO (myeloperoxidase): PMID 24646269, 25058644, 22516056, 23323052, 22437147, 23232081
- ATP8A2 (ATPase phospholipid transporting 8A2): PMID 24510749, 21300842, 22701540, 23741493, 22843529, 24164256
- HBB (hemoglobin subunit beta): PMID 21597070, 23232081, 23662713, 23440769, 21826359, 24255104
- DECR1 (2,4-dienoyl-CoA reductase 1): PMID 21535016, 19955485, 22518022, 24896242, 24466151, 20709016
- TNF (tumor necrosis factor): PMID 23023642, 19538479, 19538479, 20808924, 20200221, 22461535
- HAGH (hydroxyacylglutathione hydrolase): PMID 21310258, 21213008, 24646267, 24646253, 20149108, 21212464
- GLO1 (glyoxalase I): PMID 24220130, 20445262, 20445262, 20204770, 22479608, 22479608
- MAPK3 (mitogen-activated protein kinase 3): PMID 23845007, 24918814, 24759959, 22798221, 20397192
- ROS1 (ROS proto-oncogene 1, receptor tyrosine kinase): PMID 22384333, 20362656, 24590062, 24349480, 19800421, 20017731
- DIANPH: PMID 24078283, 24062246, 21126514, 23780945, 21876347, 20541219
- ACKR5 (atypical chemokine receptor 5): PMID 22364223, 21193644, 22425979, 22425979, 24585461, 24126878
- AKR1B1 (aldo-keto reductase family 1 member B): PMID 24607541, 20960220, 22678928, 20670350, 23747692, 24113547
- NDUFA5 (NADH:ubiquinone oxidoreductase subunit A5): PMID 20226237, 20521444, 22082275, 23361949, 20645869
- SETD2 (SET domain containing 2, histone lysine methyltransferase): PMID 21124777, 20562294, 20844021, 20016290, 23983604
- ICAM1 (intercellular adhesion molecule 1): PMID 20110571, 20110571, 22681228, 21143336, 24585461, 20951562
